Relations of Homo sapiens CCT7 in curated interaction databases, through Pathway Commons

CCT7 interacts with AAR2 (BioGRID) [PMID 28515276]; ACE2 (BioGRID) [PMID 36057605, 36584595]; ACLY (BioGRID) [PMID 35831314]; ACOT7 (BioGRID) [PMID 35008187]; ACTB (BioGRID/HPRD) [PMID 11532003, 35271311]; ACTBL2 (IntAct/BioGRID) [PMID 28514442, 33961781]; ACTC1 (BioGRID) [PMID 30890647]; ACTG1 (BioGRID) [PMID 35271311]; ACTL6A (BioGRID) [PMID 26186194]; ACTR1A (BioGRID) [PMID 33961781]; ACTR1B (IntAct/BioGRID) [PMID 26186194, 28514442, 33961781]; ACTR2 (IntAct/BioGRID) [PMID 26496610, 34079125]; ACTR3 (IntAct/BioGRID) [PMID 28514442]; ACTR3B (IntAct/BioGRID) [PMID 28514442, 33961781]; ACTRT1 (BioGRID) [PMID 33961781]; ACTRT2 (BioGRID) [PMID 33961781]; ADSL (BioGRID) [PMID 35831314]; AGBL4 (BioGRID) [PMID 33961781]; AGR2 (BioGRID) [PMID 30575818]; AICDA (BioGRID) [PMID 23277564]; AIMP2 (BioGRID) [PMID 31792442, 35546148]; AKT1 (IntAct/BioGRID) [PMID 31980649]; ALKBH8 (IntAct) [PMID 20308323]; ANAPC10 (HPRD) [PMID 16055720]; ANAPC11 (BioGRID) [PMID 35271311].
CCT7 interacts with ANAPC16 (BioGRID) [PMID 35271311]; ANAPC2 (BioGRID) [PMID 35271311]; ANAPC4 (BioGRID) [PMID 35271311]; ANG (IntAct) [PMID 28777577]; ANGPTL7 (IntAct/BioGRID) [PMID 28514442, 33961781]; ANKRD55 (BioGRID) [PMID 31620119]; ANXA1 (IntAct/BioGRID) [PMID 21900206]; ANXA7 (IntAct/BioGRID) [PMID 21900206]; APBB1 (HPRD) [PMID 16055720]; APEX1 (BioGRID) [PMID 28986522]; APOBEC3B (BioGRID) [PMID 34004371]; APP (BioGRID) [PMID 21832049]; ARAF (IntAct/BioGRID) [PMID 31980649]; ARF1 (DIP) [PMID 21572988]; ARHGAP24 (BioGRID) [PMID 36168627]; ARID1A (HPRD) [PMID 16055720]; ARL5A (BioGRID) [PMID 35844135]; ARMC6 (IntAct/BioGRID) [PMID 26496610]; ASB7 (BioGRID) [PMID 24337577]; ASXL1 (BioGRID) [PMID 32683582]; ASXL2 (BioGRID) [PMID 36180891]; ATF1 (BioGRID) [PMID 25192599]; ATG16L1 (IntAct/BioGRID) [PMID 20562859, 30196744]; ATG5 (BioGRID) [PMID 33961781]; ATP1A1 (BioGRID) [PMID 26344197].
CCT7 interacts with ATP1A2 (BioGRID) [PMID 26344197]; ATP1A3 (BioGRID) [PMID 26344197]; ATP4B (IntAct/BioGRID) [PMID 30021884]; ATP5F1C (IntAct/BioGRID/HPRD) [PMID 16169070]; ATP6V1B1 (BioGRID) [PMID 33961781]; ATXN3 (BioGRID) [PMID 30455355]; AURKB (IntAct/BioGRID) [PMID 31586073, 32707033]; B9D1 (IntAct/BioGRID) [PMID 26638075]; BAG1 (BioGRID) [PMID 34428256]; BAG3 (BioGRID) [PMID 23824909]; BAP1 (BioGRID) [PMID 35446349]; BAZ2B (IntAct/BioGRID) [PMID 30021884]; BCAR1 (IntAct) [PMID 28007913]; BCL2L1 (BioGRID) [PMID 27684187]; BCL6 (BioGRID) [PMID 35008187]; BGLT3 (BioGRID) [PMID 32347575]; BIRC3 (BioGRID) [PMID 30948266]; BLK (IntAct/BioGRID) [PMID 32707033]; BMI1 (IntAct) [PMID 34316702]; BMX (IntAct/BioGRID) [PMID 31980649]; BRAF (BioGRID) [PMID 27684187]; BRCA1 (BioGRID) [PMID 26831064]; BRD4 (BioGRID) [PMID 32416067]; BTG3 (IntAct) [PMID 35914814]; BTRC (BioGRID) [PMID 25900982].
CCT7 interacts with BUB3 (IntAct/BioGRID) [PMID 26186194, 28514442, 33961781]; C7orf25 (HPRD) [PMID 16169070]; C8orf82 (BioGRID) [PMID 32877691]; CAPN10 (BioGRID) [PMID 33961781]; CARM1 (BioGRID) [PMID 35831314]; CAST (BioGRID) [PMID 35831314]; CBX5 (IntAct/BioGRID) [PMID 27705803]; CCDC8 (DIP/BioGRID) [PMID 21572988, 24711643]; CCNC (IntAct) [PMID 19047373]; CCND1 (BioGRID) [PMID 21654808]; CCNF (BioGRID) [PMID 33729478]; CCNT1 (HPRD) [PMID 16109376]; CCNT2 (HPRD) [PMID 16109376]; CCT2 (IntAct/DIP/BioGRID/HPRD) [PMID 7953530, 11532003, 16055720, 19047373, 21572988, 22863883 and 8 more]; CCT3 (IntAct/DIP/BioGRID/HPRD) [PMID 7953530, 11532003, 19047373, 21572988, 22863883, 22939629 and 7 more]; CCT4 (IntAct/BioGRID/HPRD) [PMID 7953530, 11532003, 16055720, 19047373, 22863883, 22939629 and 6 more]; CCT5 (IntAct/BioGRID/HPRD) [PMID 7953530, 11532003, 19047373, 22863883, 22939629, 24981860 and 5 more]; CCT6A (IntAct/DIP/BioGRID/HPRD) [PMID 11532003, 19047373, 21572988, 22863883, 22939629, 24981860 and 5 more]; CCT6B (DIP/BioGRID) [PMID 21572988, 26344197, 33961781]; CCT8 (IntAct/BioGRID) [PMID 19047373, 22863883, 22939629, 24981860, 26344197, 33961781 and 2 more]; CD274 (BioGRID) [PMID 36376293]; CDC20 (IntAct/BioGRID) [PMID 23443559, 25306918, 26811472, 28514442, 33961781]; CDC40 (IntAct/BioGRID) [PMID 28514442, 33961781]; CDC5L (IntAct/BioGRID) [PMID 20467437]; CDK1 (IntAct/BioGRID) [PMID 26496610, 32707033].
CCT7 interacts with CDK18 (IntAct/BioGRID) [PMID 32707033]; CDK19 (IntAct) [PMID 19047373]; CDK2 (BioGRID) [PMID 21319273]; CDK5 (IntAct/BioGRID) [PMID 23455922, 25852190, 32707033]; CDK8 (IntAct) [PMID 19047373]; CDK9 (HPRD) [PMID 16109376]; CDKL1 (IntAct/BioGRID) [PMID 32707033]; CDKN1A (IntAct/BioGRID) [PMID 21900206]; CEBPE (IntAct/BioGRID) [PMID 21988832]; CELA2B (BioGRID) [PMID 33961781]; CEP19 (IntAct/BioGRID) [PMID 26638075]; CERCAM (BioGRID) [PMID 33961781]; CETN2 (IntAct/BioGRID) [PMID 26638075]; CFTR (IntAct) [PMID 29924966, 36012204]; CHFR (HPRD) [PMID 16169070]; CIAO1 (IntAct/BioGRID) [PMID 24981860]; CLDN1 (HPRD) [PMID 16169070]; COLEC10 (HPRD) [PMID 16236267]; COLGALT1 (BioGRID) [PMID 35831314]; COP1 (IntAct/BioGRID) [PMID 16497536, 28514442, 33961781]; CPOX (BioGRID) [PMID 35831314]; CREB1 (BioGRID) [PMID 35831314]; CRMP1 (IntAct/BioGRID/HPRD) [PMID 16169070]; CUL1 (DIP) [PMID 21572988]; CUL2 (DIP) [PMID 21572988].
CCT7 interacts with CUL3 (IntAct/BioGRID) [PMID 21145461, 35563538]; CUL7 (DIP/BioGRID) [PMID 21572988, 24711643]; CYLD (BioGRID) [PMID 27591049]; DAZ2 (BioGRID) [PMID 33961781]; DCAF10 (IntAct/BioGRID) [PMID 28514442]; DCAF11 (IntAct/BioGRID) [PMID 28514442, 33961781, 37689310]; DCAF12 (IntAct/BioGRID) [PMID 28514442, 33961781]; DCAF13 (IntAct/BioGRID) [PMID 28514442, 33961781]; DCAF4 (BioGRID) [PMID 37689310]; DCAF4L1 (BioGRID) [PMID 33961781]; DCAF5 (IntAct/BioGRID) [PMID 26186194, 28514442, 33961781]; DCAF7 (IntAct/BioGRID) [PMID 25342745, 27705803, 28514442, 33961781]; DCAF8 (IntAct/BioGRID) [PMID 28514442, 33961781]; DCAF8L2 (BioGRID) [PMID 33961781]; DDB2 (IntAct/BioGRID) [PMID 26496610, 28514442, 33961781]; DDI2 (BioGRID) [PMID 27114451]; DDRGK1 (BioGRID) [PMID 32807901]; DDX20 (BioGRID) [PMID 29395067]; DDX39B (BioGRID) [PMID 35973989]; DDX5 (BioGRID) [PMID 35831314]; DES (BioGRID) [PMID 22939629]; DLD (IntAct/BioGRID) [PMID 29128334]; DLST (IntAct/BioGRID) [PMID 29128334, 31536960]; DNAAF10 (BioGRID) [PMID 28561026]; DNAI2 (IntAct/BioGRID) [PMID 28514442, 33961781].
CCT7 interacts with DNM1L (IntAct/BioGRID) [PMID 29128334]; DNM2 (IntAct/BioGRID) [PMID 21900206]; DOCK5 (IntAct) [PMID 19156129]; DTL (IntAct/BioGRID) [PMID 28514442, 33961781]; DUSP19 (BioGRID) [PMID 28675297]; DUSP21 (BioGRID) [PMID 28675297]; DUX4 (BioGRID) [PMID 26816005]; DUX4L9 (BioGRID) [PMID 26816005]; DYNC1I1 (BioGRID) [PMID 28718761]; DYNC1I2 (BioGRID) [PMID 28718761]; EED (IntAct/BioGRID) [PMID 27705803]; EEF1AKMT3 (BioGRID) [PMID 23349634]; EEF1D (IntAct) [PMID 20195357]; EEF1G (IntAct/BioGRID/HPRD) [PMID 16169070]; EFTUD2 (BioGRID) [PMID 28515276]; EGLN3 (BioGRID) [PMID 26972000]; EHD2 (BioGRID) [PMID 26344197]; EHMT2 (IntAct/BioGRID) [PMID 27705803]; EIF2A (BioGRID) [PMID 33961781]; EIF4B (BioGRID) [PMID 35831314]; EIPR1 (IntAct/BioGRID) [PMID 26186194, 28514442, 33961781]; EMC1 (BioGRID) [PMID 27342126]; ENO1 (BioGRID) [PMID 22658674]; EPB41L4A (BioGRID) [PMID 33961781]; EPRS1 (BioGRID) [PMID 35831314].
CCT7 interacts with ERCC8 (BioGRID) [PMID 29531219]; ESPL1 (IntAct/BioGRID) [PMID 30021884]; ESR1 (IntAct/BioGRID) [PMID 25604459, 31527615, 33731348]; ESR2 (IntAct/BioGRID) [PMID 25604459, 29509190]; EZH2 (BioGRID) [PMID 36517590]; FAF1 (BioGRID) [PMID 28443643]; FAM86B2 (BioGRID) [PMID 23349634]; FBXO25 (BioGRID) [PMID 20473970]; FBXO42 (BioGRID) [PMID 36129980]; FBXO43 (BioGRID) [PMID 34645483]; FBXO45 (BioGRID) [PMID 33961781]; FBXO6 (BioGRID) [PMID 22268729]; FBXW4 (IntAct/BioGRID) [PMID 23658844, 26186194, 28514442, 33961781]; FBXW5 (BioGRID) [PMID 33961781]; FBXW8 (IntAct/DIP/BioGRID) [PMID 21572988, 28514442, 33961781]; FBXW9 (BioGRID) [PMID 33961781]; FGD5 (BioGRID) [PMID 33762435]; FGR (IntAct/BioGRID) [PMID 31980649]; FLCN (BioGRID) [PMID 27353360]; FLNC (BioGRID) [PMID 35831314]; FN1 (BioGRID) [PMID 19738201]; FNDC11 (BioGRID) [PMID 33961781]; FOLH1B (BioGRID) [PMID 33961781]; FUS (BioGRID) [PMID 25192599]; FYCO1 (BioGRID) [PMID 26186194, 33961781].
CCT7 interacts with FYN (IntAct/BioGRID) [PMID 32707033]; FZR1 (BioGRID) [PMID 33306668, 33961781]; G3BP1 (IntAct) [PMID 34901782]; GABARAPL2 (IntAct) [PMID 20562859]; GABRA1 (BioGRID) [PMID 36030824]; GALNT10 (BioGRID) [PMID 33961781]; GAN (BioGRID) [PMID 26460568]; GAPDH (BioGRID) [PMID 35831314]; GAS7 (HPRD) [PMID 16055720]; GCN1 (IntAct) [PMID 19047373]; GCNT1 (IntAct) [PMID 23027862]; GET4 (BioGRID) [PMID 35831314]; GLUL (BioGRID) [PMID 35831314]; GNB1 (IntAct/BioGRID) [PMID 26496610, 33961781]; GNB1L (IntAct/BioGRID) [PMID 28514442, 33961781]; GNB2 (BioGRID) [PMID 33961781, 37689310]; GNB5 (IntAct/BioGRID) [PMID 28514442]; GRB2 (BioGRID) [PMID 19380743]; GRB7 (BioGRID) [PMID 32360748]; GRIPAP1 (BioGRID) [PMID 35831314]; GRWD1 (BioGRID) [PMID 29991511]; GSK3B (BioGRID) [PMID 30711629]; HAPSTR1 (BioGRID) [PMID 35776542]; HCFC2 (IntAct/BioGRID) [PMID 28514442, 33961781]; HDAC1 (IntAct/BioGRID) [PMID 26496610, 28514442, 31980649, 33961781].
CCT7 interacts with HDAC3 (IntAct/BioGRID) [PMID 23752268, 28514442, 33961781]; HDAC5 (BioGRID) [PMID 21081666]; HDAC6 (BioGRID) [PMID 23703321]; HECTD1 (BioGRID) [PMID 33711283]; HECTD3 (BioGRID) [PMID 33961781]; HEXA (BioGRID) [PMID 35831314]; HEXIM1 (BioGRID) [PMID 29845934]; HIPK4 (IntAct/BioGRID) [PMID 32707033]; HMGN5 (BioGRID) [PMID 35271311]; HNF4A (BIND) [PMID 14988562]; HOOK1 (BioGRID) [PMID 28718761]; HPR (BioGRID) [PMID 33961781]; HSD17B10 (IntAct/BioGRID) [PMID 29128334]; HSPA1A (BioGRID) [PMID 32687490]; HSPA1B (BioGRID) [PMID 32687490]; HSPA7 (BioGRID) [PMID 32687490]; HSPA8 (BioGRID) [PMID 32687490]; HTRA4 (IntAct/BioGRID) [PMID 31470122]; HUWE1 (BioGRID) [PMID 25147182]; IFITM3 (HPRD) [PMID 16055720]; IGBP1 (IntAct/BioGRID) [PMID 16085932, 26496610, 33961781]; ILF3 (BioGRID) [PMID 35831314]; ILK (IntAct/BioGRID) [PMID 23455922, 25852190, 26496610, 32707033]; IMMP1L (IntAct/BioGRID) [PMID 31617661]; IRAK1 (IntAct/BioGRID) [PMID 25852190].
CCT7 interacts with IRF7 (IntAct/BioGRID) [PMID 30833792]; ITCH (HPRD) [PMID 16055720]; ITFG1 (BioGRID) [PMID 25437307]; ITGA4 (BioGRID) [PMID 22623428]; JMJD4 (IntAct/BioGRID) [PMID 24981860]; JMJD7 (IntAct/BioGRID) [PMID 24981860]; JUN (IntAct) [PMID 25609649]; KAT5 (IntAct/BioGRID/HPRD) [PMID 16169070]; KAT6A (BioGRID) [PMID 36180891]; KATNA1 (IntAct/BioGRID) [PMID 28514442, 33961781]; KATNB1 (IntAct/BioGRID) [PMID 28514442, 33961781]; KCNK16 (IntAct/BioGRID) [PMID 30021884]; KCTD9 (BioGRID) [PMID 36055981]; KDM4B (IntAct/BioGRID) [PMID 24981860, 28514442, 33961781]; KIAA1549 (BioGRID) [PMID 27684187]; KIF14 (BioGRID) [PMID 31586073]; KIF21A (IntAct/BioGRID) [PMID 26496610]; KLC1 (BioGRID) [PMID 35831314]; KLHDC8A (IntAct/BioGRID) [PMID 28514442, 33961781]; KLHDC8B (IntAct/BioGRID) [PMID 28514442, 33961781]; KLHL33 (IntAct/BioGRID) [PMID 28514442, 33961781]; KLHL8 (IntAct/BioGRID) [PMID 28514442, 33961781]; KPNA4 (BioGRID) [PMID 26344197]; KPNA5 (IntAct) [PMID 25158218]; KRAS (IntAct/BioGRID) [PMID 21900206].
CCT7 interacts with L1TD1 (IntAct) [PMID 25702638]; L3MBTL2 (IntAct/BioGRID) [PMID 27705803]; LAGE3 (BioGRID) [PMID 26344197]; LAMC1 (BioGRID) [PMID 31536960]; LARP7 (BioGRID) [PMID 29845934]; LCK (IntAct/BioGRID) [PMID 31980649]; LFNG (BioGRID) [PMID 26186194, 33961781]; LGALS3BP (BioGRID) [PMID 23443559]; LGALS9 (BioGRID) [PMID 31995728]; LINC01554 (BioGRID) [PMID 30809309]; LONP1 (BioGRID) [PMID 35831314]; LOXL2 (BioGRID) [PMID 31409639]; LOXL4 (BioGRID) [PMID 33961781]; LRRC10 (BioGRID) [PMID 33961781]; LRRC28 (BioGRID) [PMID 26186194]; LRRK1 (IntAct/BioGRID) [PMID 32707033]; MAP1B (BioGRID) [PMID 35777956]; MAP1LC3A (IntAct) [PMID 20562859]; MAP1LC3B (IntAct) [PMID 20562859]; MAP2K5 (IntAct/BioGRID) [PMID 31980649]; MAP3K3 (IntAct/BioGRID) [PMID 14743216, 32707033]; MAP4K1 (IntAct/BioGRID) [PMID 32707033]; MAPK10 (BioGRID) [PMID 26186194]; MAPK4 (IntAct/BioGRID) [PMID 32707033]; MAPK6 (IntAct/BioGRID) [PMID 26972000].
CCT7 interacts with MAPT (IntAct) [PMID 26269332, 35063084]; MAX (BIND) [PMID 12808131]; MBD5 (BioGRID) [PMID 36180891]; MBD6 (BioGRID) [PMID 36180891]; MCM2 (BioGRID) [PMID 25963833]; MED1 (HPRD) [PMID 16109376]; MED12 (IntAct/HPRD) [PMID 16109376, 19047373]; MED13 (IntAct) [PMID 19047373]; MED14 (IntAct/HPRD) [PMID 16109376, 19047373]; MED17 (HPRD) [PMID 16109376]; MED24 (IntAct/HPRD) [PMID 16109376, 19047373]; MED31 (IntAct/BioGRID/HPRD) [PMID 16169070]; MEPCE (BioGRID) [PMID 29845934]; METAP2 (IntAct/BioGRID) [PMID 28514442, 33961781]; METTL14 (IntAct/BioGRID) [PMID 29507755]; METTL18 (BioGRID) [PMID 23349634]; METTL3 (IntAct/BioGRID) [PMID 29507755]; METTL6 (BioGRID) [PMID 26186194]; MIB2 (BioGRID) [PMID 33961781]; MIOS (IntAct/BioGRID) [PMID 28514442, 33961781]; MIOX (BioGRID) [PMID 33961781]; MKS1 (IntAct/BioGRID) [PMID 26638075]; MLST8 (IntAct/BioGRID) [PMID 26186194, 28514442, 33961781]; MMACHC (BioGRID) [PMID 33961781]; MOB3C (BioGRID) [PMID 37536630].
CCT7 interacts with MOB4 (IntAct/BioGRID) [PMID 18782753]; MOV10 (BioGRID) [PMID 22658674]; MPPED1 (BioGRID) [PMID 26186194, 33961781]; MTHFD1 (BioGRID) [PMID 35831314]; MTM1 (BioGRID) [PMID 28675297]; MTMR7 (BioGRID) [PMID 28675297]; MYBPC3 (IntAct) [PMID 21569246]; MYC (BIND/BioGRID) [PMID 12808131, 29467282]; MYH7B (BioGRID) [PMID 33961781]; NAA40 (BioGRID) [PMID 33916271]; NDN (IntAct/BioGRID) [PMID 32529326]; NEDD1 (IntAct/BioGRID) [PMID 23443559, 26496610, 28514442, 33961781]; NHLH1 (IntAct/BioGRID) [PMID 32296183]; NIPSNAP1 (IntAct/BioGRID) [PMID 26496610]; NKX3-1 (BioGRID) [PMID 18816836]; NLE1 (BioGRID) [PMID 26472760]; NME1 (IntAct/BioGRID) [PMID 31980649]; NOL10 (IntAct/BioGRID) [PMID 28514442, 33961781]; NOS2 (BioGRID) [PMID 23438482]; NR4A1 (BioGRID) [PMID 33087562]; NSMAF (IntAct/BioGRID) [PMID 26496610]; NTRK1 (BioGRID) [PMID 25921289]; NUDCD2 (BioGRID) [PMID 32665550]; NUP43 (BioGRID) [PMID 26186194]; NXF1 (BioGRID) [PMID 22658674].
CCT7 interacts with NXF5 (BioGRID) [PMID 26186194]; OASL (IntAct/BioGRID) [PMID 30833792]; OBSL1 (DIP) [PMID 21572988]; ODAPH (BioGRID) [PMID 33961781]; ODF1 (IntAct/BioGRID) [PMID 28514442]; OGA (BioGRID) [PMID 35831314]; OGT (BioGRID) [PMID 32994395]; OLR1 (IntAct) [PMID 24846140]; P2RY6 (IntAct/BioGRID) [PMID 30833792]; P4HA2 (IntAct/BioGRID) [PMID 28514442]; P4HB (BioGRID) [PMID 22939629]; PACRG (BioGRID) [PMID 14532270]; PAK4 (IntAct) [PMID 29100370]; PAN2 (IntAct/BioGRID) [PMID 19615732, 23398456]; PCGF5 (IntAct/BioGRID) [PMID 27705803]; PCGF6 (IntAct/BioGRID) [PMID 27705803]; PDCD5 (DIP/BioGRID) [PMID 21572988, 35271311]; PDCL (IntAct/BioGRID) [PMID 28514442, 33961781, 35271311]; PDCL3 (IntAct/BioGRID) [PMID 26344197, 28514442, 33961781, 35271311]; PDK1 (IntAct/BioGRID) [PMID 32707033]; PDK3 (IntAct/BioGRID) [PMID 26496610, 32707033]; PDK4 (IntAct/BioGRID) [PMID 32707033]; PELI3 (BioGRID) [PMID 33961781]; PER1 (IntAct) [PMID 32814053]; PER2 (BioGRID) [PMID 35122331].
CCT7 interacts with PEX14 (IntAct/BioGRID) [PMID 21525035]; PEX7 (IntAct/BioGRID) [PMID 26186194, 28514442, 33961781]; PFDN1 (BioGRID) [PMID 35271311]; PFDN2 (BioGRID) [PMID 24981860]; PFDN4 (BioGRID) [PMID 24981860]; PFDN5 (DIP/BioGRID) [PMID 21572988, 24981860]; PGAM4 (BioGRID) [PMID 33961781]; PHB1 (BioGRID) [PMID 27025967]; PHOSPHO1 (IntAct/BioGRID) [PMID 28330616]; PI4K2B (IntAct/BioGRID) [PMID 30833792]; PIH1D1 (BioGRID) [PMID 28515276]; PIK3R4 (IntAct/BioGRID) [PMID 32707033]; PINK1 (BioGRID) [PMID 31300519]; PKDCC (IntAct/BioGRID) [PMID 32707033]; PLA2G15 (BioGRID) [PMID 33961781]; PLAC8L1 (BioGRID) [PMID 33961781]; PLBD1 (BioGRID) [PMID 33961781]; PLEKHA4 (BioGRID) [PMID 31091453]; PNPLA5 (BioGRID) [PMID 33961781]; POC1A (IntAct/BioGRID) [PMID 26186194, 26638075, 28514442]; POLR2C (BioGRID) [PMID 34079125]; PPM1B (BioGRID) [PMID 37506885]; PPM1J (IntAct/BioGRID) [PMID 27880917]; PPM1M (BioGRID) [PMID 33961781]; PPP2CA (IntAct/BioGRID) [PMID 18782753, 19156129, 26496610, 33961781, 35271311].
CCT7 interacts with PPP2CB (IntAct/BioGRID) [PMID 18782753, 19156129, 26496610, 35271311]; PPP2R2A (BioGRID) [PMID 19156129]; PPP2R2B (IntAct/BioGRID) [PMID 19156129, 28330616]; PPP2R2C (IntAct/BioGRID) [PMID 18782753, 19156129, 26186194, 28330616, 28514442, 33961781]; PPP2R2D (IntAct/BioGRID) [PMID 19156129, 28330616]; PPP3CA (BioGRID) [PMID 35831314]; PPP4C (IntAct/BioGRID) [PMID 16085932, 18715871, 19156129, 26496610, 33961781]; PPP6C (IntAct/BioGRID) [PMID 28330616]; PPT1 (BioGRID) [PMID 26217791]; PRDX2 (BioGRID) [PMID 33961781]; PRKACG (IntAct/BioGRID) [PMID 32707033]; PRKAG3 (IntAct/BioGRID) [PMID 32707033]; PRKAR1A (BioGRID) [PMID 35831314]; PRKDC (IntAct) [PMID 19047373]; PRKN (IntAct/BioGRID) [PMID 25959826, 32929329, 35256949, 35509820]; PRMT1 (BioGRID) [PMID 34728620]; PRPF4 (IntAct/BioGRID) [PMID 26496610]; PRPF40A (BioGRID/HPRD) [PMID 15231748, 16055720]; PRPF8 (BioGRID) [PMID 28515276]; PSMA2 (BioGRID) [PMID 19193609]; PSMA3 (BioGRID) [PMID 30009671]; PSMA4 (BioGRID) [PMID 35831314]; PSMB1 (IntAct/BioGRID) [PMID 30021884]; PSMB8 (BioGRID) [PMID 33961781]; PSMD14 (BioGRID) [PMID 30745168, 35530310].
CCT7 interacts with PSME1 (BioGRID) [PMID 35831314]; PTAR1 (IntAct/BioGRID) [PMID 30021884]; PTK6 (IntAct/BioGRID) [PMID 31980649]; PTPA (IntAct/BioGRID) [PMID 19156129]; PTPN11 (BioGRID) [PMID 28675297, 35831314]; PTPRR (IntAct/BioGRID) [PMID 31980649]; RAD21 (BioGRID) [PMID 22145905]; RAD50 (BioGRID) [PMID 35831314]; RAF1 (IntAct/BioGRID) [PMID 31980649, 37045861]; RAP1B (IntAct/BioGRID) [PMID 21900206]; RAP2C (IntAct/BioGRID) [PMID 28514442, 33961781]; RAPGEF3 (HPRD) [PMID 16055720]; RASL10B (BioGRID) [PMID 33961781]; RBBP7 (BioGRID) [PMID 37689310]; RBM39 (BioGRID) [PMID 28302793]; RC3H2 (BioGRID) [PMID 30209976, 35271311]; RCC1 (IntAct/BioGRID) [PMID 21900206]; RCC2 (BioGRID) [PMID 35831314]; RDX (BioGRID) [PMID 35831314]; RECQL4 (BioGRID) [PMID 29229926]; RFC1 (HPRD) [PMID 12192049]; RFC2 (HPRD) [PMID 12192049]; RFC3 (HPRD) [PMID 12192049]; RFC4 (HPRD) [PMID 12192049]; RFC5 (HPRD) [PMID 12192049].
CCT7 interacts with RFPL1 (BioGRID) [PMID 33961781]; RFWD3 (IntAct/BioGRID) [PMID 26496610, 28514442, 33961781]; RHOBTB1 (BioGRID) [PMID 31871319]; RHOBTB2 (BioGRID) [PMID 31871319]; RIN3 (BioGRID) [PMID 32552912]; RIOK1 (BioGRID) [PMID 21081503]; RIPK3 (IntAct) [PMID 14743216]; RNF40 (BioGRID) [PMID 35831314]; RNMT (BioGRID) [PMID 35831314]; RPN1 (BioGRID) [PMID 26344197]; RPS24 (IntAct/BioGRID) [PMID 30021884]; RPS6KB2 (BioGRID) [PMID 25324306]; RPTOR (IntAct/BioGRID) [PMID 25940091, 28514442, 33961781]; RUFY1 (BioGRID) [PMID 36282215]; SAMM50 (BioGRID) [PMID 32877691]; SDHA (IntAct/BioGRID) [PMID 29128334]; SDHAP2 (BioGRID) [PMID 33961781]; SEC31B (IntAct/BioGRID) [PMID 26186194, 28514442, 33961781]; SEH1L (IntAct/BioGRID) [PMID 26496610]; SEPTIN12 (BioGRID) [PMID 26186194, 33961781]; SF3A1 (HPRD) [PMID 16055720]; SF3A2 (HPRD) [PMID 16055720]; SF3B1 (HPRD) [PMID 16055720]; SF3B3 (HPRD) [PMID 16055720]; SF3B4 (HPRD) [PMID 16055720].
CCT7 interacts with SGK2 (IntAct/BioGRID) [PMID 25852190]; SHLD2 (BioGRID) [PMID 30154076]; SHMT2 (BioGRID) [PMID 31536960]; SIK3 (IntAct/BioGRID) [PMID 32707033]; SIRT6 (BioGRID) [PMID 34244565]; SKIC2 (BioGRID) [PMID 24981860]; SKIC8 (BioGRID) [PMID 33961781]; SKP1 (DIP) [PMID 21572988]; SLC25A48 (BioGRID) [PMID 33961781]; SLFN11 (BioGRID) [PMID 33863777]; SLIRP (BioGRID) [PMID 31536960]; SMAP2 (BioGRID) [PMID 29395067]; SMARCC1 (HPRD) [PMID 16055720]; SMARCC2 (HPRD) [PMID 16055720]; SMARCE1 (HPRD) [PMID 16055720]; SMURF1 (BioGRID) [PMID 23184937]; SNAI1 (BioGRID) [PMID 29331416]; SND1 (BioGRID) [PMID 31536960]; SNW1 (IntAct/BioGRID) [PMID 20467437]; SOD1 (IntAct/BioGRID) [PMID 29128334]; SOX2 (BioGRID) [PMID 34732716]; SPINT3 (HPRD) [PMID 11532003]; SPRTN (BioGRID) [PMID 33567341]; SQSTM1 (BioGRID) [PMID 31536960, 33545068]; SSB (BioGRID) [PMID 35831314].
CCT7 interacts with SSR4 (BioGRID) [PMID 22939629]; SSX2IP (IntAct/BioGRID) [PMID 26638075]; STIP1 (BioGRID) [PMID 33239621]; STK24 (IntAct/BioGRID) [PMID 18782753]; STK32A (IntAct/BioGRID) [PMID 32707033]; STK4 (IntAct) [PMID 23386615]; STRADB (IntAct/BioGRID) [PMID 28514442, 32707033]; STRAP (BioGRID) [PMID 29395067]; STRN (IntAct/BioGRID) [PMID 18782753, 24366813, 26496610]; STRN3 (IntAct/BioGRID) [PMID 18782753, 24366813, 26496610]; STRN4 (IntAct) [PMID 18782753]; STUB1 (BioGRID) [PMID 26344197]; STYXL1 (BioGRID) [PMID 28675297]; SUV39H1 (IntAct/BioGRID) [PMID 27705803]; SUV39H2 (IntAct/BioGRID) [PMID 27705803]; TAF1 (BIND) [PMID 12808131]; TAF1C (IntAct/BioGRID) [PMID 28514442, 33961781]; TATDN1 (BioGRID) [PMID 33961781]; TBK1 (IntAct) [PMID 14743216]; TBL1Y (IntAct/BioGRID) [PMID 28514442, 33961781]; TCP1 (IntAct/BioGRID/HPRD) [PMID 7953530, 9250675, 11532003, 16085932, 19047373, 22863883 and 6 more]; TES (BioGRID) [PMID 28378594]; TEX101 (IntAct/BioGRID) [PMID 30097533]; TFAP2C (IntAct) [PMID 24835590]; THBS3 (BioGRID) [PMID 26186194].
CCT7 interacts with THOC3 (BioGRID) [PMID 33961781]; TLE2 (IntAct/BioGRID) [PMID 24981860, 33961781, 37689310]; TLE4 (IntAct/BioGRID) [PMID 28514442]; TNIP2 (BioGRID) [PMID 27609421]; TNS3 (BioGRID) [PMID 28675297]; TP53 (IntAct/BioGRID) [PMID 22653443, 23443559, 25144556, 31152661, 35140242]; TRIB3 (IntAct/BioGRID) [PMID 32707033]; TRIM28 (BioGRID) [PMID 22939629]; TRIM67 (BioGRID) [PMID 36215168]; TRIM68 (BioGRID) [PMID 33961781]; TRIP13 (DIP) [PMID 21572988]; TRMT61A (BioGRID) [PMID 33961781]; TSSK3 (IntAct/BioGRID) [PMID 32707033]; TSSK6 (IntAct/BioGRID) [PMID 25852190, 32707033]; TTC27 (BioGRID) [PMID 26472760]; TTLL3 (IntAct/BioGRID) [PMID 26186194, 28514442, 33961781]; TTLL9 (BioGRID) [PMID 33961781]; TUBA1A (IntAct/BioGRID) [PMID 27291054, 29568061, 34079125]; TUBA1B (IntAct/BioGRID/HPRD) [PMID 11532003, 28514442, 33961781, 35271311]; TUBA1C (IntAct/BioGRID) [PMID 26496610]; TUBA3E (BioGRID) [PMID 26186194]; TUBA4A (IntAct/BioGRID) [PMID 28514442, 33961781, 34079125]; TUBAL3 (IntAct/BioGRID) [PMID 26186194, 28514442, 33961781]; TUBB (BioGRID/HPRD) [PMID 11532003, 33961781]; TUBB2A (BioGRID) [PMID 33961781].
CCT7 interacts with TUBB2B (BioGRID) [PMID 26186194]; TUBB3 (IntAct/BioGRID) [PMID 27291054, 33961781]; TUBB4A (BioGRID) [PMID 33961781]; TUBB4B (BioGRID) [PMID 35271311]; TUBB6 (BioGRID) [PMID 33961781]; TUBB8 (BioGRID) [PMID 33961781]; TUBD1 (IntAct/BioGRID) [PMID 28514442, 33961781, 35271311]; TUBG1 (IntAct/BioGRID) [PMID 23443559, 26496610, 29568061]; TUBG2 (IntAct/BioGRID) [PMID 28514442, 33961781]; TXNDC9 (IntAct/BioGRID) [PMID 26186194, 28514442, 33961781]; TYK2 (IntAct/BioGRID) [PMID 25852190]; UBASH3B (BioGRID) [PMID 19380743]; UBC (BioGRID) [PMID 17550899]; UBE2M (BioGRID) [PMID 28581483]; UBE3C (BioGRID) [PMID 30503554]; UBQLN2 (BioGRID) [PMID 30442662]; UCHL3 (BioGRID) [PMID 30559450]; UFL1 (BioGRID) [PMID 32807901]; ULK3 (IntAct/BioGRID) [PMID 32707033]; UQCRC2 (BioGRID) [PMID 26344197]; UTP18 (IntAct/BioGRID) [PMID 28514442, 33961781]; VBP1 (DIP/BioGRID) [PMID 21572988, 24981860]; VCAM1 (IntAct/BioGRID) [PMID 19738201, 22623428]; VCP (BioGRID) [PMID 23383273]; VHL (BioGRID) [PMID 17339318, 21942715, 33137104, 35205757].
CCT7 interacts with VIRMA (BioGRID) [PMID 29507755]; WBP2 (IntAct/BioGRID) [PMID 32296183]; WBP4 (HPRD) [PMID 16055720]; WDR24 (IntAct/BioGRID) [PMID 28514442, 33961781]; WDR25 (IntAct/BioGRID) [PMID 28514442, 33961781]; WDR37 (BioGRID) [PMID 26186194]; WDR46 (BioGRID) [PMID 28514442, 33961781]; WDR5 (IntAct/BioGRID) [PMID 27705803, 33022573, 35831314]; WDR55 (BioGRID) [PMID 35271311]; WDR59 (BioGRID) [PMID 33961781]; WDR5B (IntAct/BioGRID) [PMID 28514442]; WDR70 (IntAct/BioGRID) [PMID 28514442, 33961781]; WDR74 (BioGRID) [PMID 33961781]; WDR76 (BioGRID) [PMID 25817432, 31353912]; WDR77 (IntAct/BioGRID) [PMID 28514442, 28977470, 33961781]; WDR82 (BioGRID) [PMID 20516061]; WDR83 (IntAct/BioGRID) [PMID 26186194, 28514442, 33961781]; WDR86 (IntAct/BioGRID) [PMID 28514442, 33961781]; WDTC1 (IntAct/BioGRID) [PMID 28514442, 33961781]; WNK3 (IntAct/BioGRID) [PMID 30021884]; WRAP53 (IntAct/BioGRID) [PMID 25467444, 26496610, 33961781]; WWOX (BioGRID) [PMID 24550385]; YWHAZ (IntAct) [PMID 15161933]; ZBTB18 (IntAct/BioGRID) [PMID 35800763, 36414381]; ZBTB2 (BioGRID) [PMID 33301849].
CCT7 interacts with ZC3H18 (BioGRID) [PMID 29298432]; ZNF341 (IntAct) [PMID 32814053]; ZNF598 (BioGRID) [PMID 28685749]; ZNRD2 (IntAct/BioGRID/HPRD) [PMID 11591653, 25416956, 31515488, 32296183, 35271311]; ZRANB1 (BioGRID) [PMID 35944360].
CCT7 is in a complex with CCT2 (IntAct/CORUM) [PMID 9250675, 14681455, 22133715, 25936650]; CCT3 (IntAct/CORUM) [PMID 9250675, 14681455, 22133715, 25936650]; CCT4 (IntAct/CORUM) [PMID 9250675, 14681455, 22133715, 25936650]; CCT5 (IntAct/CORUM) [PMID 9250675, 14681455, 22133715, 25936650]; CCT6A (IntAct/CORUM) [PMID 9250675, 14681455, 22133715, 25936650]; CCT8 (IntAct/CORUM) [PMID 9250675, 14681455, 22133715, 25936650]; TCP1 (IntAct/CORUM) [PMID 9250675, 14681455, 22133715, 25936650].